Organism: Rattus norvegicus
Source: Gene Ontology annotations
Aspect: cellular component
Evidence codes: IDA direct assay; IEA electronic annotation; ISO sequence orthology; ISS sequence or structural similarity

Genes annotated directly (6):
- Rpl27 (ribosomal protein L27): located in, ISS; ISO
- Gnrh1 (gonadotropin releasing hormone 1): located in, IDA PMID:2183089
- Alg5 (ALG5, dolichyl-phosphate beta-glucosyltransferase): is active in, ISO
- Epm2a (EPM2A glucan phosphatase, laforin): located in, ISS; IEA; ISO
- Rps26 (ribosomal protein S26): located in, ISS
- Rps28 (ribosomal protein S28): located in, ISS; ISO

Genes annotated directly: located in, ISO (28):
LOC100910017, LOC102550734, LOC120093557, Mgat2, Rpl10, Rpl11, Rpl23, Rpl29, Rpl31, Rpl31l12, Rpl31l15, Rpl31l2, Rpl31l7, Rpl31l9, Rpl32, Rpl35, Rpl6, Rps15, Rps16, Rps17, Rps18, Rps18l1, Rps20, Rps23, Rps29,
Rps3, Rpsa, Uba52

GO term: cytoplasmic side of rough endoplasmic reticulum membrane
The leaflet of the rough endoplasmic reticulum membrane that faces the cytoplasm, including any protein embedded in, attached to, or peripherally associated with it.
Identifier: GO:0098556
Parent terms: is a cytoplasmic side of endoplasmic reticulum membrane; part of rough endoplasmic reticulum membrane
